short-term memory (GO:0007614)
Mus musculus, miEAA, GO Annotations indirect mature

microRNAs (61):
mmu-let-7b-5p, mmu-miR-10a-5p, mmu-miR-10b-5p, mmu-miR-1195, mmu-miR-122-5p, mmu-miR-124-3p, mmu-miR-1251-5p, mmu-miR-125a-5p, mmu-miR-125b-5p, mmu-miR-1264-3p, mmu-miR-129-1-3p, mmu-miR-129-2-3p, mmu-miR-15a-5p, mmu-miR-1905, mmu-miR-190a-5p, mmu-miR-1912-3p, mmu-miR-1950, mmu-miR-204-5p, mmu-miR-211-5p, mmu-miR-223-3p, mmu-miR-224-5p, mmu-miR-24-3p, mmu-miR-26a-5p, mmu-miR-297a-5p, mmu-miR-298-5p,
mmu-miR-29a-3p, mmu-miR-3064-5p, mmu-miR-3085-3p, mmu-miR-3087-3p, mmu-miR-3089-5p, mmu-miR-3097-3p, mmu-miR-30e-5p, mmu-miR-3108-5p, mmu-miR-324-5p, mmu-miR-327, mmu-miR-329-3p, mmu-miR-339-5p, mmu-miR-340-5p, mmu-miR-343, mmu-miR-345-3p, mmu-miR-3473c, mmu-miR-3473d, mmu-miR-34b-5p, mmu-miR-351-5p, mmu-miR-362-3p, mmu-miR-377-3p, mmu-miR-3971, mmu-miR-5101, mmu-miR-541-5p, mmu-miR-544-5p,
mmu-miR-665-3p, mmu-miR-667-3p, mmu-miR-674-5p, mmu-miR-706, mmu-miR-709, mmu-miR-717, mmu-miR-7b-5p, mmu-miR-804, mmu-miR-876-5p, mmu-miR-881-3p, mmu-miR-9-5p
